Set: Testis Male 50-59
Species: Homo sapiens
Database: Enrichr library GTEx Tissues V8 2023
Set type: genes expressed above or below average in a tissue or tissue sample
Resource: https://gtexportal.org/home/

Up-regulated or higher (100):
C18orf63 ZNF541 FTHL17 SSX3 DMRTC2 TRIM60 MAGEA12 ASZ1 ANHX BTBD18 MPC1L OOEP SPANXN4 SPATA31C1 INCA1 ZNF99 TEX19 PRDM9 VCX3A RNF17 XAGE5 GAGE1 VCX2 SSX1 DCAF4L1
PRAME TPRX1 C2orf78 PASD1 MAGEA3 PRR23B DDX4 USP26 MOV10L1 RFPL3 TDRD12 PAGE5 FMR1NB PAGE2B FKBP6 DCAF4L2 MAGEC1 PRDM7 SYCP1 DAZL ACTL8 PAGE1 MAJIN DMRTB1 CCDC73
NANOS2 MAGEB6 MEX3B TEX13C MAGEA11 SPANXN5 SPATA31C2 FOXN4 MAGEA6 FOXR2 STK31 FOXR1 PAGE2 RBMXL3 TEX101 OVOL3 MAEL KCTD19 TFDP3 TERB1 TEX13D DPEP3 ZCWPW1 MAGEA4 CT47B1
MAGEB4 SPANXB1 TKTL1 C5orf47 TOPAZ1 HORMAD2 MAGEA10 MAGEB10 PRR23A CTCFL DDX53 COX6B2 CCDC172 MAGEA1 FAM9A MAGEC2 SYCP3 FBXO47 ZNF560 CCNB3 GDPD4 MEIOB HSF2BP MAGEA8 SMC1B
